microRNA set: WDR76
Species: Homo sapiens
Database: miEAA, miRTarBase mature

microRNAs (27):
hsa-miR-1272 hsa-miR-1277-5p hsa-miR-190a-3p hsa-miR-192-5p hsa-miR-3163 hsa-miR-3190-5p hsa-miR-3613-3p hsa-miR-3675-3p hsa-miR-372-5p hsa-miR-3926 hsa-miR-4676-5p hsa-miR-4684-5p hsa-miR-4755-3p hsa-miR-4786-5p hsa-miR-499a-3p hsa-miR-499b-3p hsa-miR-5011-5p hsa-miR-548c-3p hsa-miR-548s hsa-miR-575 hsa-miR-6771-3p hsa-miR-6778-3p hsa-miR-6795-3p hsa-miR-6826-3p hsa-miR-6849-3p
hsa-miR-6858-3p hsa-miR-6887-3p
